B cell
Homo sapiens, miEAA, Published cell specific mature

microRNAs (10):
hsa-miR-151b hsa-miR-3150a-3p hsa-miR-3199 hsa-miR-3681-5p hsa-miR-4424 hsa-miR-4464 hsa-miR-4491 hsa-miR-5196-3p hsa-miR-5706 hsa-miR-6866-5p
